Organism: Mus musculus
Source: Enrichr library ChEA 2022
Set type: target genes near binding peaks of a transcription factor in ChIP experiments
Resource: https://maayanlab.cloud/chea3/

Genes (843):
Abcb11, Abcc9, Abt1, Acbd5, Acot11, Acox2, Acta2, Actb, Actr3, Acvr2a, Adamts10, Adamts4, Adamtsl4, Adcy6, Adcyap1, Adora2b, Adora3, Adra2c, Adrb2, Aebp2, Aff3, Agbl1, Aggf1, Agps, Ahi1,
Ahnak, Ahr, Akap13, Akap6, Akr1d1, Alb, Alcam, Alox5ap, Alpk2, Angel1, Ankrd17, Ankrd44, Anxa4, Ap1m1, Ap3m2, Apbb1ip, Apod, Appl2, Araf, Arhgap25, Arhgap30, Arid1a, Arid3a, Arid5a, Arl13b,
Arl14, Arl6ip1, Arl8b, Armcx3, Armcx6, Arpc3, Asgr2, Asph, Asprv1, Atf3, Atf7ip, Atp10a, Atp11b, Atp12a, Atp13a3, Atp1b3, Atp2b1, Atp2b4, Atp6v0a1, Atp6v1c1, Atp6v1c2, Atp6v1g3, Atp8a1, Atp8b4, Axin2,
Azin1, B4galnt4, B4galt5, Bach1, Bach2, Batf, Bcl10, Bcl2l14, Bcl3, Bcl6, Bnip2, Brsk1, Btg1, Btg2, Btg3, Cacna1e, Cacnb3, Calm2, Camk4, Capn1, Capn2, Casp4, Casp8, Casz1, Cblb,
Cbx4, Ccbe1, Ccdc122, Ccdc63, Ccl5, Ccnf, Ccng2, Ccnyl1, Ccr7, Ccr8, Cd180, Cd28, Cd2ap, Cd40lg, Cd44, Cd47, Cd5, Cd52, Cd53, Cd69, Cd83, Cd86, Cdc42se2, Cdc50a, Cdh17,
Cdh18, Cdkn2b, Cdyl, Ceacam16, Cenpf, Cfap184, Chac1, Chd8, Chd9, Chit1, Chodl, Chordc1, Chst11, Cited2, Cldn5, Clic1, Clpb, Cltc, Cmas, Cmbl, Cmklr1, Cnih3, Cnih4, Cnot6l, Cnpy1,
Cnr2, Col16a1, Col17a1, Coro2b, Cox18, Creb1, Creb3l2, Crhbp, Crot, Cryba2, Crygn, Csf1, Gip, Ctdsp2, Ctla4, Ctnnb1, Ctss, Cul3, Cx3cr1, Cxadr, Cxcr3, Cxcr4, Cyld, Cyp7b1, Cysltr2,
Dab2, Dazl, Ddit3, Ddit4, Ddx46, Ddx6, Dennd1a, Dennd1b, Dennd4b, Det1, Dgat1, Dhrs9, Hrh2, Dhx40, Dhx8, Dnajc1, Dnase1, Dock5, Dock9, Dpep1, Dph5, Dpp4, Dpy19l1, Dpy19l4, Dtx4,
Dusp10, Dusp2, Dusp22, Dusp4, Dusp5, Dusp6, Dyrk2, Dzip1, Echdc3, Edf1, Eea1, Eed, Efhb, Egr1, Egr2, Egr3, Ehd1, Eif2ak3, Emb, Emid1, Emp1, Emp3, Enpp6, Enthd1, Entpd7,
Ep300, Ephb6, Epn2, Etf1, Ets1, Etv5, Exoc3, Exoc6, Extl3, Ezh2, F12, F2rl1, Fabp5, Fas, Fbxo11, Fbxo28, Fbxw7, Fchsd2, Ffar2, Fgr, Fkbp5, Fkbp9, Fli1, Fnbp1, Fndc1,
Fndc3a, Fos, Fosl2, Foxb1, Foxj1, Foxk1, Foxn3, Foxn4, Foxq1, Frmd6, Frzb, Fscn1, Fth1, Furin, FUT10, Fut7, Fyn, Gabpb1, Gadd45g, Galnt3, Galnt6, Gatad2a, Gbp2, Gbp2b, Gbp6,
Gcm1, Gcnt1, Gdf6, Gdi2, Ggta1, Gimap4, Glce, Glipr1, Glipr1l1, Glrx, Gls, Gmeb1, Gna11, Gnaq, Gng2, Gnpda1, Golga5, Gpnmb, Gpr107, Gpr12, Gpr132, Gpr171, Gpr174, Gpr55, Gramd1a,
Grap, Grap2, Grb2, Grk6, Gse1, Gsx1, Gtf2a2, Gypc, Gzma, Gzmb, Haao, Hbs1l, Hcls1, Hdac4, Heca, Hectd2, Hells, Hephl1, Herc1, Hk2, Hmg20a, Hmgb1, Cpd, Hook2, Hspb9,
Htr4, Ica1l, Icam1, Icos, Id2, Ide, Ier5l, Ifi209, Ifi211, Ifnar1, Ifng, Ifngr1, Ifngr2, Ifrd1, Ift57, Igf2bp1, Ikzf1, Ikzf3, Il10, Il10ra, Il12a, Il12rb1, Il19, Il1r2, Il1rl1,
Il20ra, Il21, Il21r, Il22, Il24, Il2ra, Il2rb, Il6st, Il7r, Ildr1, Imp4, Impact, Impdh1, Incenp, Inhba, Inpp4b, Iqgap1, Irf1, Irf2, Irf2bp2, Irf8, Isg20, Isy1, Itga11, Itgal,
Itgam, Itgb1, Itm2b, Jak1, Jak2, Jarid2, Jazf1, Jph3, Jun, Kbtbd2, Kcmf1, Kcna2, Kcnc1, Kcnd2, Kcng1, Kcnip1, Kcnj15, Kcnj6, Kcnk2, Kif11, Kif22, Kif3c, Kif5b, Klf10, Klf13,
Klf14, Klf3, Klf4, Klhdc8a, Klhl24, Klhl25, Klhl6, Klrc1, Klrk1, Kntc1, Kpna4, Krr1, Lair1, Lama5, Lamp2, Larp1, Lars2, Lats2, Lcp2, Ldhb, Ldlrap1, Lefty1, Leo1, Lgmn, Lhx2,
Lif, Lix1, Lman2, Lmna, Lmo2, Lrch1, Lrpap1, Lrrc25, Lrrc3b, Lrrc8b, Lrrc8c, Lta, Ly6e, Lyg1, Lyzl1, Maf, Malt1, Maml3, Man2a1, Map2k4, Map3k1, Map3k8, Map4k4, Mapk6, Mast3,
Mc2r, Mcm3, Mcm4, Mcrs1, Mctp2, Mdc1, Me2, Med13, Med4, Mef2a, Hgf, Metrnl, Mex3a, Mgat4a, Mkks, Mllt3, Mllt6, Mmp13, Mmp25, Mmp9, Morc3, Morn3, Mro, Mrpl1, Mrpl11,
Mms19, Ms4a4a, Ms4a7, Mtmr2, Mtmr6, Mtrf1, Mtx1, Muc1, Myb, Myct1, Myl6b, Mylk2, Myo1b, Myo1h, Ncam1, Ncoa3, Ndfip1, Ndufs2, Nedd4, Nek6, Nfil3, Nfyb, Ninj2, Nmnat2, Nol10,
Myc, Nos2, Npl, Npvf, Nr3c1, Nrbf2, Nrn1, Nsg2, Nsmce1, Ntrk2, Nuf2, Nufip2, Numb, Nup153, Nup214, Nvl, Olig3, Ormdl3, Osbpl1a, Osgin1, Osm, Otud1, Oxsr1, P2ry2, Pabpc1,
Pacs1, Pank3, Pag1, Paqr8, Pard3b, Parp14, Pbx1, Pcbp1, Pcgf6, Pcsk1, Pdcd1, Pdcd1lg2, Pdcd4, Pde7b, Pde8a, Pdk1, Peli3, Pglyrp2, Phf20, Phgdh, Pigb, Pigc, Pigt, Pik3r1, Pim1,
Pitrm1, Plac8, Plcl2, Plcxd2, Plekha4, Plxnc1, Pmaip1, Pnp, Pnpt1, Pnrc2, Ppm1l, Ppp1cc, Ppp1r12a, Prdx6, Prelid2, Prima1, Prkar2b, Prkch, Prkcq, Prkd2, Prkdc, Prm1, Prmt5, Pros1, Prpf4b,
Prps1, Prss16, Cap1, Psd3, Pstk, Ptger4, Ptgfrn, Ptk2, Ptma, Ptpn1, Ptpn14, Ptpn2, Ptprc, Ptprs, Pmp22, Qtgal, Rab10, Rab19, Rab27a, Rab39b, Rabgap1l, Rac2, Rap1a, Rap1b, Rapgef5,
Rapgef6, Rasa1, Rasa2, Rasgrf1, Rasgrp1, Rasgrp4, Rbbp6, Rbm17, Rbm39, Rbm45, Rcbtb2, Rel, Rest, Retnlb, Rfk, Rgs1, Rgs14, Rgs5, Rgs8, Rnase12, Rnf125, Zfp36, Rnf152, Rph3al, Rpia,
Rpl34, Rps21, Rps6ka5, Rras2, Rreb1, Rsrc2, Rtn4, Runx3, Rybp, Ryr1, S100a10, S100a11, Sall3, Sap18, Sart1, Saxo6, Scart1, Scg2, Scml4, Scn10a, Sec14l1, Seh1l, Selplg, Sema4d, Sephs1,
Sephs2, Serping1, Sesn3, Setd1b, Sfmbt2, Sgip1, Sh2b3, Sh2d4a, Sh3bp1, Sipa1l2, Sit1, Skap2, Skil, Sla2, Slamf1, Slc12a7, Slc16a10, Slc25a28, Slc25a30, Slc25a33, Slc27a2, Slc35f5, Slc36a1, Slc36a2, Slc37a3,
Slc38a2, Slc44a3, Slc45a1, Slc4a7, Slc4a8, Slc6a19, Slc7a10, Slc9a8, Slc9a9, Slco3a1, Slco4a1, Slfn5, Smchd1, Smg7, Smndc1, Smurf2, Snapc3, Snrpc, Snrpe, Sos1, Sox5, Sp3, Sp4, Sparcl1, Spata13,
Spata3, Spatc1, Spink2, Spn, Spred2, Spsb1, Srpk1, Srpk2, Ssbp2, Ssbp3, Ssbp4, St3gal1, St3gal4, St3gal6, Stat1, Stat3, Stat5a, Stat5b, Stc2, Stk17b, Stmn1, Stt3b, Styk1, Sub1, Suclg1,
Supt4a, Tacc1, Taf12, Taf13, Taf5, Tagap, Tank, Taok1, Tbc1d1, Tbc1d5, Tbrg4, Tbx21, Tcf7, Tfrc, Tgfbr1, Tgm2, Thbs1, Thy1, Ticam2, Tle3, Tlk1, Tlr8, Tm4sf20, Tm9sf1, Tm9sf2,
Tmed10, Tmem158, Tmem26, Tmem50a, Tmigd1, Tmpo, Tmprss13, Tmprss6, Tnfaip3, Tnfaip8, Tnfrsf21, Tnfrsf8, Tnfsf15, Tnfsf4, Tnfsf8, Tnip3, Tns4, Tox2, Tpd52, Tpst2, Traf1, Traf2, Tram1, Trat1, Trdmt1,
Trem2, Trib1, Trim24, Trio, Trpc3, Trpm1, Tslp, Tspan1, Tssk4, Ttc1, Ttyh1, Txlnb, Txnip, Tyk2, Ubd, Ube2h, Ube2l6, Ube2v1, Ubqln4, Ubtd1, Uqcrfs1, Usp8, Ust, Utp3, Uxs1,
Vasp, Vcl, Vdac1, Vim, Vma22, Vps13d, Vps37b, Blm, Vps54, Vwc2, Wdr89, Wee1, Wfikkn2, Wnk1, Wnt11, Wscd2, Xbp1, Xcl1, Xcr1, Xirp1, Xpr1, Ywhaz, Yy1, Zap70, Zbtb1,
Zbtb10, Zbtb25, Zbtb38, Zc3h12c, Zc3h12d, Zc3hav1, Zcchc14, Zdhhc20, Zfhx3, Zfp36l1, Zfr, Zmiz2, Zmynd11, Znrf2, Znrf3, Zpbp2, Zpld1, Zswim6

Gene list: STAT3 20064451 ChIP-Seq CD4+T Mouse
Study: PMID:20064451
